# mRNA catabolic process

Organism: Macaca mulatta
Source: Gene Ontology annotations
Aspect: biological process
Evidence codes: IBA biological aspect of ancestor; IEA electronic annotation

The chemical reactions and pathways resulting in the breakdown of mRNA, messenger RNA, which is responsible for carrying the coded genetic 'message', transcribed from DNA, to sites of protein assembly at the ribosomes.

Genes annotated directly (4):
- SND1 (staphylococcal nuclease and tudor domain containing 1): involved in, IBA; IEA
- SLFN14 (schlafen family member 14): involved in, IBA; IEA
- DIS3L2 (DIS3 like 3'-5' exoribonuclease 2): involved in, IEA; IBA
- NUDT16 (nudix hydrolase 16): involved in, IBA; IEA

Genes annotated directly: involved in, IEA (22):
EXOSC3, XRN1, EXOSC9, YTHDF2, PLCD4, MTDH, DXO, SKIC2, BICC1, EXOSC5, AGO3, PNPT1, ZC3H12A, CNOT3, CNOT9, NANOS2, ZFP36L2, DCP2, METTL16, PARN, AGO4, LOC720054

Genes annotated directly: involved in, IBA (5):
A0A1D5R7M5, ANGEL1, ANGEL2, DIS3L, LOC698724

Further genes annotated to more specific terms (86):
A0A5F7ZBM1, A0A5F8A835, AGO1, ATM, CNOT1, CNOT2, CNOT4, CNOT6, CNOT7, CNOT8, CSDE1, DCP1A, DCP1B, DCPS, DDX5, DHX34, DIS3, EDC3, EDC4, EIF3E, EIF4A3, ERH, EXOSC1, EXOSC10, EXOSC2,
EXOSC4, EXOSC7, EXOSC8, HBS1L, HNRNPM, LSM1, LSM14B, LSM4, LSM7, MAGOH, MAGOHB, MRTO4, MTPAP, MYEF2, N4BP2, NBAS, NCBP1, NCBP2, NCBP2L, NOCT, PABPN1L, PAN2, PAN3, PATL1, PATL2,
PDE12, PDE6C, PELO, PNLDC1, PNRC1, PNRC2, PYM1, RBM8A, RC3H1, RC3H2, SAMD4A, SAMD4B, SKIC3, SKIC8, SMG1, SMG5, SMG6, SMG7, SMG8, SMG9, SUPV3L1, SWT1, TENT2, TESK1, THRAP3,
TUT1, TUT4, TUT7, UPF1, UPF2, UPF3A, UPF3B, XRN2, ZCCHC7, ZFP36, ZFP36L1

Identifier: GO:0006402
Synonyms: mRNA breakdown; mRNA catabolism; mRNA degradation
Parent terms: is a RNA catabolic process; is a negative regulation of gene expression; is a mRNA metabolic process
Child terms with annotated genes: nuclear-transcribed mRNA catabolic process (93); mitochondrial mRNA catabolic process (3); polyadenylation-dependent mRNA catabolic process (1); maternal mRNA clearance (1); polyuridylation-dependent mRNA catabolic process (4)
